Organism: Homo sapiens
Source: Harmonizome dataset GO Biological Process Annotations 2015
Set type: biological process

Genes (2):
- CYP11A1 (cytochrome P450 family 11 subfamily A member 1)
- STAR (steroidogenic acute regulatory protein)

Set: fractalkine metabolic process
The chemical reactions and pathways involving fractalkine, a chemokine involved in the control of the key regulatory mechanisms of cell trafficking at sites of inflammation. It exists as a secreted protein and in a membrane-bound form, and exhibits a novel C-X-X-X-C cysteine signature motif. The counterpart of human fractalkine is murine neurotactin; fractalkine is also referred to as CX3C membrane-anchored chemokine or ABCD-3 and has been renamed CX3CL1. (Gene Ontology, GO_0050756)
Link: http://amigo.geneontology.org/amigo/term/GO:0050756
